# Glycosphingolipid catabolism

Organism: Rattus norvegicus
Source: Reactome, Enrichment Map gene sets
Note: members projected from human orthologs

Genes (36):
- Arsa (arylsulfatase A)
- Arsb (arylsulfatase B)
- Arsg (arylsulfatase G)
- Arsi (arylsulfatase family, member I)
- Arsj (arylsulfatase family, member J)
- Arsk (arylsulfatase family, member K)
- Arsl (arylsulfatase L)
- Asah1 (N-acylsphingosine amidohydrolase 1)
- Asah2 (N-acylsphingosine amidohydrolase 2)
- Ctsa (cathepsin A)
- Enpp7 (ectonucleotide pyrophosphatase/phosphodiesterase 7)
- Galc (galactosylceramidase)
- Gba1 (glucosylceramidase beta 1)
- Gba2 (glucosylceramidase beta 2)
- Gba3 (glucosylceramidase beta 3)
- Gla (galactosidase, alpha)
- Glb1 (galactosidase, beta 1)
- Glb1l (galactosidase, beta 1-like)
- Glb1l2 (galactosidase, beta 1-like 2)
- Glb1l3 (galactosidase, beta 1-like 3)
- Gm2a (ganglioside GM2 activator)
- Hexa (hexosaminidase subunit alpha)
- Hexb (hexosaminidase subunit beta)
- M6pr (mannose-6-phosphate receptor, cation dependent)
- Neu1 (neuraminidase 1)
- Neu2 (neuraminidase 2)
- Neu3 (neuraminidase 3)
- Neu4 (neuraminidase 4)
- Psap (prosaposin)
- Smpd1 (sphingomyelin phosphodiesterase 1)
- Smpd2 (sphingomyelin phosphodiesterase 2)
- Smpd3 (sphingomyelin phosphodiesterase 3)
- Smpd4 (sphingomyelin phosphodiesterase 4)
- Sts (steroid sulfatase)
- Sumf1 (sulfatase modifying factor 1)
- Sumf2 (sulfatase modifying factor 2)

Identifier: 10186025
